Organism: Homo sapiens
Source: Gene Ontology annotations
Aspect: cellular component
Evidence codes: IBA biological aspect of ancestor; IDA direct assay; IEA electronic annotation; IPI physical interaction

Genes annotated directly (2):
- CGA (glycoprotein hormones, alpha polypeptide): part of, IPI PMID:11222739; IDA PMID:24692546; IDA PMID:2494176; IDA PMID:36720854; 2 more
- FSHB: part of, IPI PMID:11222739; IDA PMID:24692546; IDA PMID:2494176; IDA PMID:36720854

GO term: follicle-stimulating hormone complex
A gonadotrophic glycoprotein hormone secreted, in mammals, by the anterior pituitary gland; consists of alpha and beta subunits, the latter of which confers hormonal specificity.
Identifier: GO:0016914
Synonyms: follicle stimulating hormone complex; FSH complex
Parent terms: is a pituitary gonadotropin complex
